microRNA set: GO0035329 hippo signaling cascade
Species: Homo sapiens
Database: miEAA, miRWalk GO mature

microRNAs (55):
hsa-miR-16-5p, hsa-miR-340-5p, hsa-miR-375-3p, hsa-miR-27a-3p, hsa-miR-26a-5p, hsa-miR-212-3p, hsa-miR-335-5p, hsa-miR-18a-5p, hsa-miR-141-3p, hsa-miR-221-3p, hsa-miR-1301-3p, hsa-miR-34a-5p, hsa-miR-103a-3p, hsa-miR-200a-3p, hsa-miR-203a-3p, hsa-miR-186-5p, hsa-miR-128-3p, hsa-miR-30a-5p, hsa-miR-215-5p, hsa-miR-92a-3p, hsa-miR-23b-3p, hsa-miR-149-5p, hsa-miR-192-5p, hsa-miR-155-5p, hsa-miR-320a-3p,
hsa-let-7e-5p, hsa-miR-17-5p, hsa-miR-877-3p, hsa-miR-9-5p, hsa-miR-31-5p, hsa-let-7a-5p, hsa-miR-100-5p, hsa-miR-30a-3p, hsa-miR-30e-3p, hsa-miR-378a-5p, hsa-miR-324-3p, hsa-miR-484, hsa-miR-372-3p, hsa-miR-630, hsa-miR-196a-5p, hsa-miR-30d-5p, hsa-miR-373-3p, hsa-miR-93-5p, hsa-miR-138-5p, hsa-miR-615-3p, hsa-miR-92b-3p, hsa-miR-26b-5p, hsa-miR-346, hsa-miR-98-5p, hsa-miR-124-3p,
hsa-miR-181a-5p, hsa-mir-31, hsa-let-7b-5p, hsa-miR-21-5p, hsa-miR-193b-3p
